Disease: Precursor T-Cell Lymphoblastic Leukemia-Lymphoma
Species: Homo sapiens
Database: DisGeNET, all sources
UMLS: C1961099
Class: Neoplastic Process

Score 0.3 or more (53):
PHF6, CNOT3, ABL1, TLX1, NOTCH1, TAL1, FBXW7, IL7R, LMO1, MYB, RPL10, RPL5, BAX, BCL10, BCL2, CDKN2A, LMO2, MYC, STIL, NUP214, TLX3, BCL11B, BCR, FLT3, SET,
TRG, MLLT10, TRD, JAK3, PTPN2, PICALM, MTOR, CCND3, PTPRC, STAT5B, TRB, DNM2, SPI1, TRA, TYK2, ZFP36L2, MYCN, STAT1, KDM6A, TCL1A, ABCG2, DDX3X, HNRNPH1, SALL2, SMARCA4,
ZBTB16, CTCF, ECT2L

Score 0.1 to 0.3 (23):
- AKT1 (AKT serine/threonine kinase 1)
- RUNX1 (RUNX family transcription factor 1)
- CD38 (CD38 molecule)
- ETV6 (ETS variant transcription factor 6)
- HOXA@ (homeobox A cluster)
- IL7 (interleukin 7)
- KRT7 (keratin 7)
- LYL1 (LYL1 basic helix-loop-helix family member)
- KMT2A (lysine methyltransferase 2A)
- NOTCH3 (notch receptor 3)
- PIK3CA (phosphatidylinositol-4,5-bisphosphate 3-kinase catalytic subunit alpha)
- PIK3CB (phosphatidylinositol-4,5-bisphosphate 3-kinase catalytic subunit beta)
- PIK3CD (phosphatidylinositol-4,5-bisphosphate 3-kinase catalytic subunit delta)
- PIK3CG (phosphatidylinositol-4,5-bisphosphate 3-kinase catalytic subunit gamma)
- PSMB6 (proteasome 20S subunit beta 6)
- PTEN (phosphatase and tensin homolog)
- PMEL (premelanosome protein)
- TRBV20OR9-2 (T cell receptor beta variable 20/OR9-2 (non-functional))
- TP53 (tumor protein p53)
- YY1 (YY1 transcription factor)
- DLL1 (delta like canonical Notch ligand 1)
- SCLY (selenocysteine lyase)
- TMEM132D (transmembrane protein 132D)

Score below 0.1, mostly text-mined (567):
CD34, CDKN2B, NUP98, CXCR4, ATM, NKX2-5, HES1, MEF2C, MTAP, OPN1SW, IL2, TNFSF10, KLF4, IKZF1, PDLIM5, MIR223, LINC02605, H3P10, CALM1, CALM2, CALM3, CD47, CDK4, NR3C1, JAK1,
JAK2, MME, ABCB1, RAP1GDS1, TAL2, TNF, SNAP91, CD44, CDKN1A, CYLD, DNMT3A, IGF1R, IL2RG, LCK, MTTP, S100A4, SAI1, TRGC1, WT1, MBD2, TRDJ1, TRDD3, TRDC, CRLF2, GLIS2,
PDIK1L, TARP, ADD3, CD1A, CD7, CD19, CD33, CD79A, CDKN1B, CCR7, CTNNB1, EZH2, FHIT, FOXM1, FOXO3, HIF1A, HMGA1, IRAK1, KIT, MCL1, CD46, MSX1, NRAS, MAP2K7, SOAT1,
SOS1, STAT5A, TERT, NR2E1, TNFRSF10B, RASGRP1, CCR9, ASPG, MIR21, XIAP, CCND1, BCL6, BMI1, CASP3, CCND2, CD22, CDK2, CDK6, CCR4, COX8A, CSF2, TIMM8A, ATN1, EGFR, ERG,
ETS1, FANCD2, FANCB, XRCC6, HOXA9, HOXA10, HSF1, IFNG, IGF1, IGFBP7, IGH, KRAS, MMP1, MPO, MSH2, NEUROD1, PAWR, PAX5, PIM1, PRKCQ, MAPK1, MAPK8, PTK7, RAG2, CXCL12,
ST6GAL1, SKP2, STAT3, TAF1, HNF1A, TCF7, TCOF1, TFRC, VAV1, USP7, MLRL, USP9X, ALDH1A2, F2RL3, OLIG2, MRPL28, MALT1, SUB1, IKZF3, CILK1, NT5C2, KDM1A, KDM6B, TBC1D9, SUZ12,
PDCD4, NXT1, FOXP3, RTEL1, MAP3K20, DLL4, TET2, THAP1, PLEKHG2, BAALC, ASRGL1, ARID5B, PWAR4, MIR150, MIR19B1, NRARP, MIR196B, MIR146B, H3P9, ABCA2, ABCA3, ABL2, ACTB, ADD1, PARP1,
JAG1, APAF1, APRT, FAS, ARR3, ARRB1, ARSA, ASIP, ASPA, AVPR2, NKX3-2, BCL2L1, BRCA1, BRAF, BRCA2, ZFP36L1, BTG1, C3, CA12, CALCR, CALR, CASR, RUNX2, CBFB, CCK,
CCNC, CD2, CD3D, CD3E, CD247, CD5, CD6, CD59, CDC25A, CDKN2C, CFTR, CHEK1, CHKA, CHRM3, CHRNA4, CKS1B, CKS2, CLTC, CCR6, COL4A5, CPOX, ATF2, CREBBP, CREM, CRK,
CRMP1, CRYZ, MAPK14, CXADR, AKR1C1, DHFR, DNASE1L3, DNMT1, DNMT3B, DNTT, DTX1, DUSP1, EIF4A1, EIF4A2, EML1, EPHB2, EPHB6, ETS2, ETV5, MECOM, EWSR1, FCER2, FCGRT, FGFR1, AFF2,
FOS, FOSB, FUT1, GABPA, GATA1, GATA3, GFER, GPER1, GRIA1, HHEX, HNMT, HOXA7, HOXA11, HOXA13, HOXD@, HPRT1, HRAS, HSD17B1, HSP90AA1, HTC2, IARS1, IGHM, RBPJ, IL1B, IL2RB,
IL3RA, IL4, CXCL8, IL10, IL16, IL17A, IL18, INPP5D, ITGAM, JUN, JUNB, JUND, CD82, AFF3, LTB, LTBR, SMAD3, MATK, MCM2, MEIS1, MFAP1, CD99, MAP3K10, MLLT1, AFDN,
MMP2, MMP9, MPST, ABCC1, MSX2, NAP1L1, NBN, NCAM1, NF1, NFATC3, NFE2L2, NFKBIE, NHLH1, NKX3-1, NOTCH2, YBX1, SIX6, PRKN, PAX6, PBX2, PCNA, PDCD1, PDGFRA, SLC25A3, PIN1,
PITX1, PLK1, PLP2, PMAIP1, PTPA, PRKAA1, PRKAA2, PRKAB1, PRKAR1A, PRKCA, PRL, PSEN1, PTPN1, PTPN6, PTPN11, RAC1, RAF1, RASA1, RASA2, RASGRF1, RBBP8, REG1A, RHO, ROS1, RPL15,
RPL22, RPS6KA3, RPS15, S100A8, CCL25, SEMA3F, SIAH2, SLC1A2, SLC6A8, SLC9A1, SOX4, SPG7, SRC, STIM1, MAP3K7, TALDO1, TAPBP, TCF3, ZEB1, TF, TFAP2C, TGM2, THBS1, NKX2-1, TLE1,
TPD52, CRISP2, TRAF5, TSN, TSC2, TYMS, U2AF1, UCN, UFD1, UTRN, TRPV1, WNT11, ZFP36, ZFX, DEK, AIMP2, HMGA2, SLC7A5, CDR3, TAM, GATD3, NR0B2, FOXN1, IRS4, LMO4,
DENR, AKR1C3, IL18R1, NRP2, PROM1, LDB1, SLC7A7, CLDN10, ARHGEF2, MAGI1, LHX2, COX5A, GRAP2, ATG5, GDF15, PTGES, TCL1B, NUP155, SOCS5, HDAC4, TOX, MAML1, ZEB2, MAFB, MED12,
NR1I3, SMC4, ABCC5, DNM1L, PTPRU, EDIL3, FEM1B, EBI3, DHRS9, TRIM13, MSLN, RACK1, MERTK, ATG7, CCT4, GNLY, AHSA1, KHDRBS1, TNFSF13B, RASSF1, WIF1, KLRK1, USP24, DICER1, SIRT1,
BRD4, HEY2, DAPK2, PANX1, RNF19A, CCDC28A, SETBP1, AUTS2, POLDIP2, GNL3, LATS2, BBC3, IGHJ2, TRBV16, TRBV7-9, TRBC1, TRAV29DV5, TRAJ60, TRAC, CD274, RMC1, A1CF, NMD3, APIP, LEF1,
ASB2, WWOX, BCOR, PINX1, MSTO1, SHQ1, ATF7IP, CCAR1, DIABLO, POLE4, SLC2A4RG, POGLUT1, SLC12A9, AVEN, ZMIZ1, CNOT6, STIM2, POLD4, PRDM16, PRDM14, DEPTOR, GATM, IRX3, MUL1, EFL1,
NANOG, SCD5, TET1, VMP1, ROPN1L, TCHP, CARD11, MAML2, SPZ1, ORAI1, MCU, LRSAM1, DNER, HENMT1, RASGRP4, JDP2, CTCFL, CNKSR3, CBLL2, NKX2-3, UBR1, PRSS55, CERS6, FAM133B, ASPM,
TMEM102, TRIM59, SNHG5, MIR106A, MIR139, MIR141, MIR142, MIR146A, MIR17, MIR20A, MIR200B, MIR204, MIR181A1, MIR26B, MIR29A, MIR29B1, MIR29B2, MIR30A, MIR17HG, ZFAS1, LNCR1, MIR363, MIR20B, MIR451A, MIR452,
MIR485, MIR193B, CXADRP1, MIR576, MIR590, MIR708, MIR664A, MIR1290, ALL1, MIR663B, MIR2909, DEL11P13, KLRC4-KLRK1, MYB-AS1, NALT1, GATD3B, H3P5
